# PD217948

Organism: Homo sapiens
Source: Probes & Drugs

Targets (4):
- LCK (LCK proto-oncogene, Src family tyrosine kinase): biochemical pActivity 4.96
- LIMK2 (LIM domain kinase 2): cellular pActivity 7.41
- LIMK1 (LIM domain kinase 1): biochemical pActivity 5.5; cellular pActivity 5.5
- ABL1 (ABL proto-oncogene 1, non-receptor tyrosine kinase): biochemical pActivity 5.25
